Marche a Petit Pas
Homo sapiens, DisGeNET, curated associations

UMLS: C0427169
Class: Finding

Associated genes (4):
- L1CAM (L1 cell adhesion molecule): score 0.30; CTD; 1 papers
- SOD1 (superoxide dismutase 1): score 0.30; CTD; 1 papers
- MSL3 (MSL complex subunit 3): score 0.30; CTD; 1 papers
- TTC19 (tetratricopeptide repeat domain 19): score 0.30; CTD; 1 papers
